Organism: Homo sapiens
Source: INOH, ConsensusPathDB

Genes (188):
ITPR3, FGFR3, MAP2K5, MAPK3, MAPKAPK2, GSK3A, CCNH, CDK9, PLCG1, PRKAA1, GRK6, CDK2, PRKCE, MAP3K21, ACVR2B, MET, MAP3K14, PRKG1, CSNK1D, TGFBR2, ACVR2A, PRKACA, CAMK2B, KIT, PRKACB,
CAMK2G, WEE1, PRKAR2A, PLK3, PIK3R1, FGFR1, RPS6KA1, CDC7, IRAK2, RIPK1, PTK2B, MAPK7, MAP2K3, MAPKAPK5, MTOR, JAK2, MNAT1, RPS6KA6, GRK7, FLT1, PAK6, MAPK14, BUB1B-PAK6, PIK3CD, EGFR,
PAK5, MAP3K3, ACVRL1, MAP3K9, JAK3, IRAK1, MAPK12, TEC, TYK2, PRKAR1B, IRAK4, BMPR1A, MAP3K1, MAP3K11, RAF1, PRKAB2, FLT4, ZAP70, GRK5, ARAF, MAP3K8, NLK, AKT3, LTK, INSR,
PRKAG1, MAPK13, PRKAG3, MAPK1, CDK4, ALK, VEGFA, MAPK9, AMHR2, PAK2, IKBKE, VEGFC, RPS6KA2, PAK1, PRKAA2, PIK3CB, GRK4, PRKG2, PRKCA, CSNK1E, PDPK1, PIK3CA, MAP3K7, GSK3B, ITK,
FGFR4, RYK, MAPK8, MAPKAPK3, CSNK1G3, PLCG2, CDK8, LCK, PRKAR1A, BRAF, CAMK2D, CDK7, MKNK1, MAP3K10, KDR, PRKCQ, MAP4K3, BMPR1B, RIPK2, GFRA1, NTRK1, ITPR1, GRK3, SH2D2A, MAP2K6,
AKT1, PAK4, MAP3K5, SRC, TGFBR1, MAP2K7, RPS6KB1, RIPK3, NGFR, AKT2, IKBKB, FYN, PRKCD, VEGFB, CSK, MAPK11, PLK1, MAP2K1, ACVR1B, FGFR2, MOS, PDGFRB, TPTEP2-CSNK1E, CHUK, MAPK10,
PRKCZ, PRKCH, CDK6, PTK2, RPS6KA3, MAP3K12, RPS6KB2, BMPR2, PRKCG, PRKACG, PRKCB, CDK3, PRKAB1, MAP3K2, VEGFD, MAP2K2, MAP3K13, MAP2K4, IGF1R, CSNK1A1, PRKAR2B, JAK1, CDK5, CDK1, GRK2,
CAMK2A, PRKCI, ACVR1, MAP4K2, BAD, PRKAG2, ELK1, CSNK1G2, PDGFRA, IKBKG, SYK, BTK, CSNK1G1

Pathway: VEGF
